Organism: Homo sapiens
Source: DSigDB
Evidence: ChEMBL activity

Targets (1):
- SMO (smoothened, frizzled class receptor)

Compound: Purmorphamine
